Gene set: TG(16:1(9Z)/20:2n6/20:5(5Z,8Z,11Z,14Z,17Z))
Species: Homo sapiens
Database: Harmonizome dataset HMDB Metabolites of Enzymes
Link: http://www.hmdb.ca/metabolites/HMDB48805
Set type: metabolite
Association: protein-metabolite associations by manual literature curation
Measurement: association by literature curation

Genes (34):
SLC27A1 LIPG PNPLA3 CPT2 MOGAT3 PNPLA4 PNLIPRP1 MTTP PNLIP CPT1B APOC3 PLB1 CES1 APOB CPT1A APOE LIPA MOGAT2 LIPF LIPE APOA4 PNLIPRP2 DGAT1 LIPC DGAT2
CD36 APOA5 CETP CEL MGLL APOA1 MOGAT1 P4HB LPL
